Disease: nuclear type mitochondrial complex I deficiency
Species: Rattus norvegicus
Database: Alliance of Genome Resources disease annotations
Description: A mitochondrial complex I deficiency that has material basis in mutation in a gene in the nuclear genome.
Identifier: DOID:0112065
Synonyms: MC1DN
Parent terms: is a mitochondrial complex I deficiency
Child terms with annotated genes: nuclear type mitochondrial complex I deficiency 6 (1); nuclear type mitochondrial complex I deficiency 25 (4); nuclear type mitochondrial complex I deficiency 5 (1); nuclear type mitochondrial complex I deficiency 22 (2); nuclear type mitochondrial complex I deficiency 18 (1); nuclear type mitochondrial complex I deficiency 31 (1); nuclear type mitochondrial complex I deficiency 20 (1); nuclear type mitochondrial complex I deficiency 9 (2); nuclear type mitochondrial complex I deficiency 1 (1); nuclear type mitochondrial complex I deficiency 10 (1); nuclear type mitochondrial complex I deficiency 13 (3); nuclear type mitochondrial complex I deficiency 15 (1); nuclear type mitochondrial complex I deficiency 17 (1); nuclear type mitochondrial complex I deficiency 24 (1); nuclear type mitochondrial complex I deficiency 32 (1); nuclear type mitochondrial complex I deficiency 8 (1); nuclear type mitochondrial complex I deficiency 4 (1); nuclear type mitochondrial complex I deficiency 2 (1); nuclear type mitochondrial complex I deficiency 29 (1); nuclear type mitochondrial complex I deficiency 19 (1); nuclear type mitochondrial complex I deficiency 26 (1); nuclear type mitochondrial complex I deficiency 23 (1); nuclear type mitochondrial complex I deficiency 21 (1); nuclear type mitochondrial complex I deficiency 11 (1); nuclear type mitochondrial complex I deficiency 27 (1); nuclear type mitochondrial complex I deficiency 34 (1); nuclear type mitochondrial complex I deficiency 7 (1); nuclear type mitochondrial complex I deficiency 3 (1); nuclear type mitochondrial complex I deficiency 14 (1); nuclear type mitochondrial complex I deficiency 28 (2); nuclear type mitochondrial complex I deficiency 16 (1); nuclear type mitochondrial complex I deficiency 33 (1); nuclear type mitochondrial complex I deficiency 30 (2); nuclear type mitochondrial complex I deficiency 12 (1); nuclear type mitochondrial complex I deficiency 35 (1)
Evidence codes: IEA electronic annotation

Associated genes (3):
- Ndufa8 (NADH:ubiquinone oxidoreductase subunit A8): implicated via orthology, IEA based on NDUFA8 (Hsa)
- Ndufb7 (NADH:ubiquinone oxidoreductase subunit B7): implicated via orthology, IEA based on NDUFB7 (Hsa)
- Ndufc2 (NADH:ubiquinone oxidoreductase subunit C2): implicated via orthology, IEA based on NDUFC2 (Hsa)

Further genes annotated to more specific terms (44):
Ndufb10, Ndufa10l1, Ndufaf6, Ndufaf8, Ndufs6, Ndufaf5, Ndufb9, Ndufv2, Ndufaf1, Ndufa11, Mtfmt, Ndufs4, Ndufb11b, LOC120098318, Ndufv1, Ndufb3, Nubpl, Ndufa13, Ndufa10, Ndufb8, Ndufb3l3, Timmdc1, LOC120099907, Tmem126b, Ndufa6,
Ndufaf4, Ndufa2-ps1, Ndufa1, Ndufa13-ps1, Ndufa12, Ndufb3l1, Ndufa2, Ndufs8, Ndufaf2, Ndufs6-ps1, Ndufs7, Ndufs2, Ndufa9, Ndufb11, Ndufaf3, Acad9, Foxred1, Ndufs3, Ndufs1
